Organism: Homo sapiens
Source: ChEA3, ARCHS4 co-expression library
Content: the 300 genes whose expression follows the factor's most closely across public RNA-seq samples

Co-expressed genes (300):
NDUFA3P4, FABP7P2, PCDH20, NHLH1, IGFBPL1, DRAXIN, TMEFF2, NEUROG1, TMSB4XP4, IPPKP1, CRABP1, RIT2, MAP6, ZIC3, LHX9, SEMA6D, CNTN2, PHF21B, RCOR2, MARCKSL1, SYT4, RND2, POU3F2, INA, DFFBP1,
NR2F1, EFNA2, NKAIN1, POU3F1, DACH1, MTATP8P2, IGDCC3, TAGLN3, ROBO3, KHDRBS1, ELAVL3, TUBB2B, TUBB3, SSBP3, CECR2, FNDC5, PCDH18, NDN, DCC, MSX1, HMGN2P10, ZNF423, ZNF627, NNAT, SDK2,
IGF2BP1, AUTS2, INSM1, SCRT1, ZIC1, CYP26C1, VANGL2, RHBDL3, MTND1P24, NR2F2, SLC16A2, FZD10, LRRN1, CCDC184, EFS, APLP1, ZNF618, EBF3, NCAM1, EPHB1, DLL3, XKR7, TMSB15A, MSX2, NEFM,
KLHL35, SCRT2, MDGA1, PCDH8, ADGRL2, VAT1L, NTRK3, TMEM200B, ELAVL4, TAC3, PCBP4, RPSAP42, SMARCA4, CRMP1, HMGN2P4, DTX4, DPYSL4, ZNRF3, TUBB2A, ST13P2, ZIC2, PLPPR3, GREB1L, NLGN2, RPL41,
CNTNAP2, MARK1, HMGN2P32, H4C3, UNCX, HIGD1AP5, GMPSP1, UBL5, GPC2, CBLN1, NUDT11, NKAIN4, COX6A1P3, TUBA1A, IGLON5, ZIC5, PJA1, ASIC1, RPL7P14, MDK, CACHD1, CRB2, ZNF608, FZD3, MAP3K13,
STMN4, LINGO1, TUBB, ZNF738, EBF2, COL26A1, CENPV, SOX2, TEAD2, BASP1, CDK5R1, NIPSNAP1, CELF3, MTCL3, FIGNL2, TSPAN11, TMEFF1, PRKAR1AP1, FIBCD1, AXIN2, ZNF341, CACNG7, ZMAT4, MEX3A, HES3,
SUMO2P4, NES, SEMA6A, LLGL1, ADGRL3, DPYSL3, SERAC1, EBF1, SBK1, DPYSL5, EGLN1P1, DBN1, H3-3A, LHX5, FSD1, RPL23AP50, TRO, MAP1B, CNTFR, CCNI, TSPAN18, RPL31, CHD4, CHD7, SOX1,
MID1, BARHL1, DRD2, WDR86, ACOT7, KHDRBS3, HTR1D, KIF5C, TPBG, PTMA, GRIK5, SALL2, NRN1, PRTG, HS6ST1, ONECUT2, APBA2, HNRNPA1, CELSR3, CBX1, MAGEF1, KRT18P63, NECAB2, DISP3, JPT1,
MSANTD3-TMEFF1, PRDX2P4, CBX2, DDAH2, ACVR2B, ZNF48, ARID3B, BRSK2, ZNF804B, WNT3A, KLC1, MACROH2A2, HOXA10, TP53I11, TMSB15B, FAM171A2, RGMB, TMEM121B, TUBB8P11, IGF2BP2, MAGI1, LIN28A, P2RX3, CARHSP1, TMEM169,
AMPH, PTPRS, KALRN, AGAP1, ACTG1P16, LRRC72, MYEF2, SPSB4, GNG3, NBPF25P, TENM2, CDH4, BARHL2, SOX21, AFAP1, MAGED4B, CDKN1C, APC2, SHC2, PCGF2, GTF2IP1, GAP43, ELAVL2, NOVA2, TMEM132E,
HMGB3, GPR173, NREP, DYNC1I2, RPL35AP31, MIDN, NHLH2, FGFR1, DLK1, HMGN1P32, CUTA, DHFR, TTC36, SNN, CDH2, CDH7, ARK2C, GFOD3P, PKDCC, RCN2, SETP4, RUFY3, FEZF1, ZNF532, PATZ1,
HNRNPA1P23, MIB1, ZNF521, PRR36, DYNLT2B, ENOX2, HDAC2, PLEKHG4B, THSD7A, TCAF1, NINL, KNOP1, BOC, CTNND2, ZNF696, YPEL1, ALDH7A1, RBP1, POU3F4, ATG9A, KLHL23, MOAP1, TCF3, MYH10, PCDHGB6

Transcription factor: OLIG3 (oligodendrocyte transcription factor 3)
